hsa-miR-633
Homo sapiens, Harmonizome dataset TargetScan Predicted Conserved microRNA Targets

microRNA 633. microRNAs (miRNAs) are short (20-24 nt) non-coding RNAs that are involved in post-transcriptional regulation of gene expression in multicellular organisms by affecting both the stability and translation of mRNAs. miRNAs are transcribed by RNA polymerase II as part of capped and polyadenylated primary transcripts (pri-miRNAs) that can be either protein-coding or non-coding. The primary transcript is cleaved by the Drosha ribonuclease III enzyme to produce an approximately 70-nt stem-loop precursor miRNA (pre-miRNA), which is further cleaved by the cytoplasmic Dicer ribonuclease to generate the mature miRNA and antisense miRNA star (miRNA*) products. The mature miRNA is incorporated into a RNA-induced silencing complex (RISC), which recognizes target mRNAs through imperfect base pairing with the miRNA and most commonly results in translational inhibition or destabilization of the target mRNA. The RefSeq represents the predicted microRNA stem-loop. [provided by RefSeq, Sep 2009] (NCBI Entrez Gene Database, 693218)

Link: http://www.targetscan.org/cgi-bin/targetscan/vert_70/targetscan.cgi?mirg=hsa-miR-633
Set type: microRNA
Association: target gene-microRNA associations predicted using conserved miRNA seed sequences
Measurement: association by computational motif search

Genes (313):
NAXD, OSR1, PAFAH1B1, MIX23, MEF2D, EXOSC9, NR2C2, SLC17A9, EXT1, SYCP1, PMAIP1, CPEB2, ADCY5, PFN2, USP32, RPIA, FUBP3, SETBP1, MTERF2, CYBB, GRM5, TRPC4AP, OVOL1, TOM1L1, EBF3,
PELI2, TSR1, YAE1, PHC3, ROBO2, SHTN1, USP6, SCRN3, CAV2, LEAP2, NECAB1, AKT1, FSHR, MYRIP, RFX7, RPS6KA3, DOCK7, CRACD, PXDN, FBXL20, NRG1, KAT2B, GABPA, LIMD1, TRAPPC14,
TRPA1, TSHZ1, SORCS3, PLA2R1, TMEM39A, ZNF3, KIAA0319, RHEB, MBNL1, PRR15, MAPK8IP1, ZNF292, ATL1, BMP2, ATP8B1, FOXN2, EGLN1, CYP26B1, FLT1, CREBZF, ZFYVE9, PDLIM5, DPP8, NLK, ANKRD17,
PRKACA, ZFAND4, SCN2A, RNF180, MTMR10, NFKBIZ, XRN1, SON, CDYL, GREM2, ABCB5, EXTL3, SRSF6, KCTD13, ZBTB38, PPP1R3D, PHF6, HOXD10, ZDHHC2, SLC17A2, MGAT4A, ROBO1, NEK1, GCC2, UBE2H,
TM4SF18, MYEF2, KL, TAF5L, MEST, RUSC2, MBD2, MRPL49, HACD3, NOVA1, BCOR, RHPN2, WNT5A, DAPP1, C1orf21, SYNJ2, WWC3, NINL, HDAC5, GNPDA1, SCD, SIX5, CALR, TXLNB, IFNG,
ZNF664, H3-3A, IPMK, RADX, ARID5B, KANSL2, NKD1, SLC13A1, FOXK1, DRC2, USP12, PSMD5, TRPS1, TLNRD1, CERS2, GNA13, TRABD2B, PDGFRL, PAPOLB, AP3M1, CELF1, ABCA1, IGSF1, LIN54, PRC1,
MEX3A, CD28, NAP1L4, AKAP13, VPS35, PEG10, DNM2, IPCEF1, MFSD2A, FBL, PTK2, MYT1L, PPFIA1, IREB2, RUNDC1, RDH10, GPR137B, DLC1, YIPF6, PLOD1, HTRA1, GPAT4, EGR2, CLMN, KCNT1,
PGK2, TXNDC17, IL34, CUL3, BCAN, CACNA1A, MAML1, DISP3, ANO10, NIPA2, ATG7, DIP2B, GLIS3, TRERF1, ATP1B4, EMC8, MTMR9, MTURN, CA11, HDAC2, ZNF784, ARL1, CAB39, POLI, PCGF5,
PAN2, TTC28, PITX1, KRT75, HIF1A, MCFD2, ADAMTS5, TBX3, SEC23IP, CNBP, INO80B, CALN1, CUX1, BTG1, GREB1, H3-3B, MIDN, SLC35F1, ZNF629, TGFB2, RGS9BP, SMIM15, MEIS2, ARRDC3, PDCL,
PMEPA1, MB21D2, PPP2R3A, PCDH19, SOX10, COG5, BRWD3, MTRNR2L1, TRIQK, LRRFIP2, VGLL4, UBE2M, RAB33B, C1GALT1, SAP30BP, TMEM41A, STAG3L4, PCDHA5, PCDHA3, PCDHA2, PCDHA9, PCDHA1, PCDHA6, PCDHA8, PCDHA7,
PCDHA11, PCDHA4, PCDHA10, PCDHAC2, PCDHA13, PCDHAC1, PCDHA12, TNFAIP8L2-SCNM1, RNF125, SCNM1, SORT1, IPO7, PTP4A1, RAB14, GRM1, NEBL, WDR72, PPARGC1A, ZIC4, PREPL, PRRX1, CBX5, ELAVL1, LMO4, TAOK1,
JADE1, MARCKS, SRRM4, LAMC1, LDLRAD4, AGPS, SMAD3, ZFX, ZMAT3, CREB5, PLCL1, SYNPO2, EBF1, CHST11, PHF21A, INO80D, PLEKHM3, NFIB, SYT1, TRAF6, LPP, MTDH, ABI2, ZMIZ2, TSHZ2,
CLYBL, GABRA4, NEMP1, ZNRF3, STRBP, RORA, TOR1AIP2, QKI, TMEM242, ZNF84, MTF1, RBM8A, NACC2
